increased lipid droplet formation
Schizosaccharomyces pombe, PomBase single-locus phenotype annotations

A cellular process phenotype in which the occurrence of lipid droplet formation is increased.

Identifier: FYPO:0006945
Synonyms: increased lipid droplet assembly; increased lipid particle formation
Parent terms: is a abnormal lipid droplet formation

Genes whose perturbation gives this phenotype (1):
- cwh43 (glycosylceramide biosynthesis protein): cwh43-G753R (amino_acid_mutation, Not assayed or wild type, microscopy) PMID:30072439
